Relations of Homo sapiens TSPAN15 in curated interaction databases, through Pathway Commons

TSPAN15 interacts with ABCA2 (BioGRID) [PMID 33961781]; ABCB8 (BioGRID) [PMID 33961781]; ACAD9 (BioGRID) [PMID 33961781]; ACSL3 (BioGRID) [PMID 33961781]; ADAM10 (IntAct/BioGRID) [PMID 23091066, 26686862, 33961781]; ADAM17 (IntAct) [PMID 26686862]; ADCY6 (BioGRID) [PMID 33961781]; ADGRE2 (BioGRID) [PMID 33961781]; ADGRE5 (IntAct/BioGRID) [PMID 26686862, 28514442, 33961781]; ADGRL1 (IntAct/BioGRID) [PMID 26686862, 33961781]; ADIPOR1 (BioGRID) [PMID 33961781]; ADORA2B (BioGRID) [PMID 33961781]; AGPAT3 (BioGRID) [PMID 33961781]; AGPAT4 (BioGRID) [PMID 33961781]; AGTR1 (IntAct/BioGRID) [PMID 26186194, 28514442]; ALCAM (IntAct) [PMID 26686862]; ALG10 (BioGRID) [PMID 33961781]; ALG11 (BioGRID) [PMID 33961781]; ALG3 (BioGRID) [PMID 33961781]; ALG5 (BioGRID) [PMID 33961781]; APMAP (IntAct) [PMID 26686862]; ARL6IP5 (BioGRID) [PMID 33961781]; ARV1 (BioGRID) [PMID 33961781]; ATE1 (BioGRID) [PMID 33961781]; ATP13A1 (BioGRID) [PMID 33961781].
TSPAN15 interacts with ATP13A2 (BioGRID) [PMID 33961781]; ATP13A3 (BioGRID) [PMID 33961781]; ATP1A1 (IntAct) [PMID 26686862]; ATP1A3 (BioGRID) [PMID 33961781]; ATP1B3 (IntAct) [PMID 26686862]; ATP2A3 (BioGRID) [PMID 33961781]; ATP2C1 (BioGRID) [PMID 33961781]; ATP9A (BioGRID) [PMID 33961781]; B3GAT3 (BioGRID) [PMID 33961781]; BCAM (IntAct) [PMID 26686862]; BICD2 (IntAct/BioGRID) [PMID 30021884]; BRI3BP (BioGRID) [PMID 33961781]; BTRC (BioGRID/HPRD) [PMID 12037680, 29650964]; C3AR1 (IntAct/BioGRID) [PMID 28514442, 33961781]; CCR6 (BioGRID) [PMID 33961781]; CD151 (IntAct) [PMID 26686862]; CD276 (IntAct) [PMID 26686862]; CD44 (IntAct) [PMID 26686862]; CD47 (BioGRID) [PMID 33961781]; CD63 (BioGRID) [PMID 33961781]; CD81 (IntAct) [PMID 26686862]; CD9 (IntAct) [PMID 26686862]; CDS1 (BioGRID) [PMID 33961781]; CELSR2 (BioGRID) [PMID 33961781]; CERS2 (BioGRID) [PMID 33961781].
TSPAN15 interacts with CERS6 (BioGRID) [PMID 33961781]; CHP1 (BioGRID) [PMID 33961781]; CHPT1 (BioGRID) [PMID 33961781]; CKAP4 (IntAct) [PMID 26686862]; CLCC1 (IntAct/BioGRID) [PMID 28514442]; CLDN7 (BioGRID) [PMID 33961781]; CLRN2 (BioGRID) [PMID 33961781]; CMTM6 (BioGRID) [PMID 33961781]; CNNM4 (BioGRID) [PMID 33961781]; COLEC12 (BioGRID) [PMID 33961781]; COX15 (BioGRID) [PMID 33961781]; CSPG4 (IntAct) [PMID 26686862]; CUX1 (BioGRID) [PMID 33961781]; CYB5R1 (BioGRID) [PMID 33961781]; CYBA (BioGRID) [PMID 33961781]; DAG1 (IntAct) [PMID 26686862]; DAGLB (IntAct) [PMID 26686862]; DCBLD2 (IntAct) [PMID 26686862]; DDR1 (BioGRID) [PMID 33961781]; DERL2 (BioGRID) [PMID 33961781]; DGAT1 (BioGRID) [PMID 33961781]; DHCR24 (BioGRID) [PMID 33961781]; DNAJC19 (BioGRID) [PMID 33961781]; DPY19L4 (BioGRID) [PMID 33961781]; EBP (BioGRID) [PMID 33961781].
TSPAN15 interacts with ECSIT (BioGRID) [PMID 33961781]; EFNB1 (BioGRID) [PMID 33961781]; EI24 (BioGRID) [PMID 33961781]; EMC6 (BioGRID) [PMID 33961781]; ENTPD4 (BioGRID) [PMID 33961781]; EPHA1 (BioGRID) [PMID 33961781]; EPHB2 (IntAct) [PMID 26686862]; EPHX4 (BioGRID) [PMID 33961781]; ERMP1 (BioGRID) [PMID 33961781]; ESYT1 (BioGRID) [PMID 33961781]; EXTL2 (BioGRID) [PMID 33961781]; EXTL3 (BioGRID) [PMID 33961781]; FADS1 (BioGRID) [PMID 33961781]; FAM210B (BioGRID) [PMID 33961781]; FAM241A (BioGRID) [PMID 33961781]; FAM241B (BioGRID) [PMID 33961781]; FAR2 (BioGRID) [PMID 33961781]; FITM2 (BioGRID) [PMID 33961781]; FUT8 (BioGRID) [PMID 33961781]; FZD10 (IntAct/BioGRID) [PMID 28514442, 33961781]; FZD2 (BioGRID) [PMID 33961781]; FZD4 (BioGRID) [PMID 33961781]; FZD8 (BioGRID) [PMID 33961781]; GCGR (BioGRID) [PMID 33961781]; GHDC (BioGRID) [PMID 33961781].
TSPAN15 interacts with GNA11 (BioGRID) [PMID 33961781]; GOLGA5 (BioGRID) [PMID 33961781]; GOLM1 (BioGRID) [PMID 33961781]; GP1BB (BioGRID) [PMID 33961781]; GPAA1 (BioGRID) [PMID 33961781]; GPAT3 (BioGRID) [PMID 33961781]; GPAT4 (BioGRID) [PMID 33961781]; GPR151 (BioGRID) [PMID 33961781]; GPR17 (BioGRID) [PMID 33961781]; GPR89A (BioGRID) [PMID 33961781]; GPR89B (BioGRID) [PMID 33961781]; GPRC5C (BioGRID) [PMID 33961781]; GYPB (IntAct/BioGRID) [PMID 28514442, 33961781]; GYPC (IntAct/BioGRID) [PMID 32296183]; HCRTR2 (BioGRID) [PMID 33961781]; HMOX1 (BioGRID) [PMID 33961781]; HMOX2 (BioGRID) [PMID 33961781]; HNRNPH1 (BioGRID) [PMID 26760575]; HSDL1 (BioGRID) [PMID 33961781]; HTR3A (IntAct/BioGRID) [PMID 28514442, 33961781]; IFITM3 (BioGRID) [PMID 33961781]; IGSF3 (IntAct) [PMID 26686862]; IGSF8 (IntAct/BioGRID) [PMID 26686862, 33961781]; IPPK (IntAct/BioGRID) [PMID 28514442, 33961781]; ITGA2 (IntAct) [PMID 26686862].
TSPAN15 interacts with ITGA3 (IntAct) [PMID 26686862]; ITGA6 (IntAct) [PMID 26686862]; ITGB1 (IntAct) [PMID 26686862]; ITM2C (IntAct) [PMID 26686862]; KDSR (BioGRID) [PMID 33961781]; KIAA2013 (BioGRID) [PMID 33961781]; KLRC4 (BioGRID) [PMID 33961781]; KRTCAP3 (BioGRID) [PMID 33961781]; LCLAT1 (BioGRID) [PMID 33961781]; LDLR (IntAct) [PMID 26686862]; LEMD2 (BioGRID) [PMID 33961781]; LEMD3 (BioGRID) [PMID 33961781]; LETMD1 (BioGRID) [PMID 33961781]; LGR4 (BioGRID) [PMID 33961781]; LMBR1 (BioGRID) [PMID 33961781]; LPAR1 (BioGRID) [PMID 33961781]; LPAR2 (BioGRID) [PMID 33961781]; LPAR6 (IntAct/BioGRID) [PMID 26186194, 28514442, 33961781]; LPCAT1 (BioGRID) [PMID 33961781]; LPCAT2 (BioGRID) [PMID 33961781]; LPCAT3 (BioGRID) [PMID 33961781]; LPCAT4 (BioGRID) [PMID 33961781]; LPGAT1 (BioGRID) [PMID 33961781]; LRRC8A (BioGRID) [PMID 33961781]; LRRC8C (BioGRID) [PMID 33961781].
TSPAN15 interacts with LRRC8E (BioGRID) [PMID 33961781]; MAN1A2 (BioGRID) [PMID 33961781]; MAOB (BioGRID) [PMID 33961781]; MBOAT7 (BioGRID) [PMID 33961781]; MFAP3 (BioGRID) [PMID 33961781]; MFSD12 (BioGRID) [PMID 33961781]; MFSD8 (BioGRID) [PMID 33961781]; MFSD9 (BioGRID) [PMID 33961781]; MGST3 (BioGRID) [PMID 33961781]; MOG (BioGRID) [PMID 33961781]; MRC2 (IntAct) [PMID 26686862]; MSMO1 (BioGRID) [PMID 33961781]; MT-CO1 (BioGRID) [PMID 33961781]; MT-ND5 (BioGRID) [PMID 33961781]; NAT14 (BioGRID) [PMID 33961781]; NDC1 (BioGRID) [PMID 33961781]; NDUFAF1 (BioGRID) [PMID 33961781]; NDUFC2 (BioGRID) [PMID 33961781]; NUS1 (BioGRID) [PMID 33961781]; OCIAD2 (BioGRID) [PMID 33961781]; P2RY12 (IntAct/BioGRID) [PMID 26186194, 28514442, 33961781]; PAM16 (BioGRID) [PMID 33961781]; PCNX3 (BioGRID) [PMID 33961781]; PDGFRB (IntAct) [PMID 26686862]; PGAP4 (BioGRID) [PMID 33961781].
TSPAN15 interacts with PIEZO1 (BioGRID) [PMID 33961781]; PIGG (BioGRID) [PMID 33961781]; PIGK (BioGRID) [PMID 33961781]; PIGN (BioGRID) [PMID 33961781]; PIGS (BioGRID) [PMID 33961781]; PIGT (BioGRID) [PMID 33961781]; PIGU (BioGRID) [PMID 33961781]; PIGW (BioGRID) [PMID 33961781]; PILRB (BioGRID) [PMID 33961781]; PIP4P2 (BioGRID) [PMID 33961781]; POM121 (BioGRID) [PMID 33961781]; POM121C (BioGRID) [PMID 33961781]; PRXL2A (BioGRID) [PMID 33961781]; PTDSS2 (BioGRID) [PMID 33961781]; PTGFRN (IntAct) [PMID 26686862]; QSOX2 (BioGRID) [PMID 33961781]; RABL3 (BioGRID) [PMID 33961781]; RDH12 (BioGRID) [PMID 33961781]; REEP4 (BioGRID) [PMID 33961781]; REEP5 (BioGRID) [PMID 33961781]; REEP6 (BioGRID) [PMID 33961781]; RETREG2 (BioGRID) [PMID 33961781]; RETREG3 (IntAct/BioGRID) [PMID 26186194, 28514442, 33961781]; RETSAT (BioGRID) [PMID 33961781]; RFT1 (BioGRID) [PMID 33961781].
TSPAN15 interacts with RGS2 (IntAct/BioGRID) [PMID 21900206]; RTN2 (BioGRID) [PMID 33961781]; RTN3 (BioGRID) [PMID 33961781]; RTN4 (BioGRID) [PMID 33961781]; S1PR1 (BioGRID) [PMID 33961781]; S1PR2 (BioGRID) [PMID 33961781]; S1PR4 (BioGRID) [PMID 33961781]; SC5D (BioGRID) [PMID 33961781]; SCAMP1 (BioGRID) [PMID 33961781]; SCAMP2 (BioGRID) [PMID 33961781]; SCAMP3 (BioGRID) [PMID 33961781]; SCAP (BioGRID) [PMID 33961781]; SCN4A (BioGRID) [PMID 33961781]; SDK2 (IntAct) [PMID 26686862]; SIGMAR1 (BioGRID) [PMID 33961781]; SLC15A4 (BioGRID) [PMID 33961781]; SLC19A2 (BioGRID) [PMID 33961781]; SLC20A1 (BioGRID) [PMID 33961781]; SLC22A16 (IntAct/BioGRID) [PMID 28514442]; SLC22A4 (BioGRID) [PMID 33961781]; SLC22A9 (BioGRID) [PMID 33961781]; SLC25A17 (BioGRID) [PMID 33961781]; SLC25A52 (BioGRID) [PMID 33961781]; SLC27A1 (BioGRID) [PMID 33961781]; SLC27A2 (BioGRID) [PMID 33961781].
TSPAN15 interacts with SLC27A4 (BioGRID) [PMID 33961781]; SLC30A7 (BioGRID) [PMID 33961781]; SLC30A9 (BioGRID) [PMID 33961781]; SLC35B2 (BioGRID) [PMID 33961781]; SLC35F2 (BioGRID) [PMID 33961781]; SLC37A4 (BioGRID) [PMID 33961781]; SLC38A10 (BioGRID) [PMID 33961781]; SLC38A3 (BioGRID) [PMID 33961781]; SLC38A5 (BioGRID) [PMID 33961781]; SLC39A10 (BioGRID) [PMID 33961781]; SLC39A14 (IntAct) [PMID 26686862]; SLC39A8 (BioGRID) [PMID 33961781]; SLC3A2 (IntAct) [PMID 26686862]; SLC43A3 (BioGRID) [PMID 33961781]; SLC47A1 (BioGRID) [PMID 33961781]; SLC4A2 (BioGRID) [PMID 33961781]; SLC5A4 (BioGRID) [PMID 33961781]; SLC7A1 (IntAct/BioGRID) [PMID 28514442, 33961781]; SLC7A2 (BioGRID) [PMID 33961781]; SLC7A6 (BioGRID) [PMID 33961781]; SNX19 (BioGRID) [PMID 33961781]; SNX25 (BioGRID) [PMID 33961781]; SPACA1 (BioGRID) [PMID 33961781]; SPAG9 (BioGRID) [PMID 33961781]; SPRY4 (BioGRID) [PMID 33961781].
TSPAN15 interacts with STAG3L4 (BioGRID) [PMID 33961781]; STOM (IntAct) [PMID 26686862]; STRIT1 (IntAct) [PMID 32296183]; STX4 (IntAct/BioGRID) [PMID 26686862, 33961781]; SUN1 (BioGRID) [PMID 33961781]; SURF4 (BioGRID) [PMID 33961781]; SYNE4 (IntAct/BioGRID) [PMID 25416956]; SYNGR2 (BioGRID) [PMID 33961781]; SYNJ2BP (BioGRID) [PMID 33961781]; SYPL2 (IntAct/BioGRID) [PMID 28514442, 33961781]; TACR1 (IntAct/BioGRID) [PMID 28514442, 33961781]; TACR3 (BioGRID) [PMID 33961781]; TBL2 (BioGRID) [PMID 33961781]; TENM2 (IntAct) [PMID 26686862]; TENM3 (IntAct) [PMID 26686862]; TFRC (IntAct) [PMID 26686862]; TGFA (BioGRID) [PMID 33961781]; THEM6 (BioGRID) [PMID 33961781]; TLCD4 (BioGRID) [PMID 33961781]; TM7SF2 (BioGRID) [PMID 33961781]; TM9SF1 (BioGRID) [PMID 33961781]; TM9SF3 (BioGRID) [PMID 33961781]; TM9SF4 (BioGRID) [PMID 33961781]; TMC4 (BioGRID) [PMID 33961781]; TMC6 (BioGRID) [PMID 33961781].
TSPAN15 interacts with TMEM120B (BioGRID) [PMID 33961781]; TMEM126A (BioGRID) [PMID 33961781]; TMEM161A (BioGRID) [PMID 33961781]; TMEM164 (BioGRID) [PMID 33961781]; TMEM181 (BioGRID) [PMID 33961781]; TMEM186 (BioGRID) [PMID 33961781]; TMEM192 (BioGRID) [PMID 33961781]; TMEM201 (BioGRID) [PMID 33961781]; TMEM205 (BioGRID) [PMID 33961781]; TMEM223 (BioGRID) [PMID 33961781]; TMEM39B (BioGRID) [PMID 33961781]; TMEM63B (BioGRID) [PMID 33961781]; TMEM68 (BioGRID) [PMID 33961781]; TMEM70 (BioGRID) [PMID 33961781]; TMEM87A (BioGRID) [PMID 33961781]; TPCN1 (BioGRID) [PMID 33961781]; TSPAN14 (IntAct) [PMID 26686862]; TSPAN2 (IntAct/BioGRID) [PMID 28514442, 33961781]; TSPAN3 (BioGRID) [PMID 33961781]; TSPAN31 (BioGRID) [PMID 33961781]; TSPAN5 (IntAct/BioGRID) [PMID 26686862, 33961781]; TSPAN6 (BioGRID) [PMID 33961781]; TSPAN9 (IntAct) [PMID 26686862]; TVP23C (BioGRID) [PMID 33961781]; TYW1 (BioGRID) [PMID 33961781].
TSPAN15 interacts with UNC93B1 (BioGRID) [PMID 33961781]; VKORC1L1 (BioGRID) [PMID 33961781]; WFS1 (BioGRID) [PMID 33961781]; XPO5 (BioGRID) [PMID 33961781]; YIPF5 (BioGRID) [PMID 33961781]; ZDHHC11 (BioGRID) [PMID 33961781]; ZDHHC12 (BioGRID) [PMID 33961781]; ZDHHC13 (BioGRID) [PMID 33961781]; ZDHHC17 (BioGRID) [PMID 33961781]; ZDHHC18 (BioGRID) [PMID 33961781]; ZDHHC9 (BioGRID) [PMID 33961781]; ZFYVE27 (BioGRID) [PMID 33961781].